Term: pericardium
Species: Homo sapiens
Database: TISSUES (Jensen lab), knowledge channel; confidence from 1 to 5
Description: 1: The conical sac of serous membrane that encloses the heart and the roots of the great blood vessels of vertebrates. 2: A cavity or space that contains the heart of an invertebrate and in arthropods is a part of the hemocoel.
Identifier: BTO:0000717
Parent terms: part of cardiovascular system
Aspect: BrendaTissueOBO

Genes annotated directly: confidence 4, UniProtKB-RC (48):
- ABLIM1 (actin binding LIM protein 1)
- AMPD1 (adenosine monophosphate deaminase 1)
- ANGPTL5 (angiopoietin like 5)
- BATF2 (basic leucine zipper ATF-like transcription factor 2)
- BTD (biotinidase)
- CA3 (carbonic anhydrase 3)
- CASQ1 (calsequestrin 1)
- CAVIN4 (caveolae associated protein 4)
- CD8A (CD8 subunit alpha)
- CHMP3 (charged multivesicular body protein 3)
- CHRND (cholinergic receptor nicotinic delta subunit)
- CNN1 (calponin 1)
- CPEB1 (cytoplasmic polyadenylation element binding protein 1)
- CRIP2 (cysteine rich protein 2)
- DECR1 (2,4-dienoyl-CoA reductase 1)
- DLD (dihydrolipoamide dehydrogenase)
- DPF2 (double PHD fingers 2)
- FDFT1 (farnesyl-diphosphate farnesyltransferase 1)
- G3BP1 (G3BP stress granule assembly factor 1)
- GAS2 (growth arrest specific 2)
- HEXIM1 (HEXIM P-TEFb complex subunit 1)
- IVD (isovaleryl-CoA dehydrogenase)
- LMOD3 (leiomodin 3)
- LRRC10 (leucine rich repeat containing 10)
- MAVS (mitochondrial antiviral signaling protein)
- MPDU1 (mannose-P-dolichol utilization defect 1)
- MPZ (myelin protein zero)
- MYOT (myotilin)
- NACA (nascent polypeptide associated complex subunit alpha)
- NPR3 (natriuretic peptide receptor 3)
- NRN1 (neuritin 1)
- P2RY2 (purinergic receptor P2Y2)
- PAQR9 (progestin and adipoQ receptor family member 9)
- PCK1 (phosphoenolpyruvate carboxykinase 1)
- PSMD3 (proteasome 26S subunit, non-ATPase 3)
- PXDNL (peroxidasin like)
- RCOR3 (REST corepressor 3)
- RILPL1 (Rab interacting lysosomal protein like 1)
- RRAS2 (RAS related 2)
- SMCO1 (single-pass membrane protein with coiled-coil domains 1)
- SPATS2L (spermatogenesis associated serine rich 2 like)
- TGDS (TDP-glucose 4,6-dehydratase)
- TMEM143 (transmembrane protein 143)
- TRAPPC2L (trafficking protein particle complex subunit 2L)
- UGT2B4 (UDP glucuronosyltransferase family 2 member B4)
- WDR41 (WD repeat domain 41)
- ZCCHC9 (zinc finger CCHC-type containing 9)
- ZNF644 (zinc finger protein 644)
